ligand-gated monoatomic ion channel activity
Sus scrofa, Gene Ontology annotations

Enables the transmembrane transfer of an ion by a channel that opens when a specific ligand has been bound by the channel complex or one of its constituent parts.

Identifier: GO:0015276
Parent terms: is a monoatomic ion channel activity; is a ligand-gated channel activity
Child terms with annotated genes: intracellularly ligand-gated monoatomic ion channel activity (31); extracellular ligand-gated monoatomic ion channel activity (70); cyclic nucleotide-activated monoatomic ion channel activity (10); ligand-gated monoatomic cation channel activity (112); ligand-gated monoatomic anion channel activity (38); ligand-gated monoatomic ion channel activity involved in regulation of presynaptic membrane potential (11); pH-gated monoatomic ion channel activity (5)
Aspect: molecular function
Evidence codes: IEA electronic annotation

Genes annotated directly: enables, IEA (23):
- GRIN2C (glutamate ionotropic receptor NMDA type subunit 2C)
- GRIA2 (glutamate ionotropic receptor AMPA type subunit 2)
- GRIK1 (glutamate ionotropic receptor kainate type subunit 1)
- ANXA6 (annexin A6)
- GRIK5 (glutamate ionotropic receptor kainate type subunit 5)
- GRIK2 (glutamate ionotropic receptor kainate type subunit 2)
- ZACN (zinc activated ion channel)
- GRIA3 (glutamate ionotropic receptor AMPA type subunit 3)
- GRIK3 (glutamate ionotropic receptor kainate type subunit 3)
- GRIK4 (glutamate ionotropic receptor kainate type subunit 4)
- GRID1 (glutamate ionotropic receptor delta type subunit 1)
- GRIN3B (glutamate ionotropic receptor NMDA type subunit 3B)
- GRIN2A (glutamate ionotropic receptor NMDA type subunit 2A)
- GRID2 (glutamate ionotropic receptor delta type subunit 2)
- GRIA1 (glutamate ionotropic receptor AMPA type subunit 1)
- HTR3B (5-hydroxytryptamine receptor 3B)
- GRIN1 (glutamate ionotropic receptor NMDA type subunit 1)
- CLCA2 (chloride channel accessory 2)
- GRIA4 (glutamate ionotropic receptor AMPA type subunit 4)
- GRIN2D (glutamate ionotropic receptor NMDA type subunit 2D)
- GRIN3A (glutamate ionotropic receptor NMDA type subunit 3A)
- HTR3A (5-hydroxytryptamine receptor 3A)
- GRIN2B (glutamate ionotropic receptor NMDA type subunit 2B)

Further genes annotated to more specific terms (146):
CATSPER1, CNGA2, ASIC2, KCNN3, KCNJ4, CLCA4, HCN1, GABRA5, KCNJ5, TRPM4, LOC100518860, HCN4, P2RX4, ITPR1, P2RX1, KCNN1, KCNH2, CHRNA1, ITPR3, A0A5G2RJA9, GLRA1, LOC100512780, PKD2L1, KCNH3, GLRA3,
RYR2, BEST2, KCNJ14, TTYH3, KCNJ3, KCNJ15, CHRNA7, KCNJ13, P2RX3, CHRNA6, KCNN4, CHRNG, ANO8, TPCN1, CNGA1, TRPM5, AQP1, P2RX7, GABRA2, CHRNB1, CHRNA2, LOC100525376, GABRB2, KCNN2, TRPM8,
GABRQ, CHRNA4, CHRNA9, CATSPER4, LOC100512810, GABRG1, TTYH1, GABRP, BEST1, GABRR3, CNGB3, SCNN1G, SCNN1D, SCNN1B, GABRE, BEST4, ANO5, HTR3C, KCNE2, ITPR2, RYR1, A0A287A3M1, CHRND, GABRA6, KCNT2,
BEST3, TMEM63B, GABRR1, ASIC5, CLCA1, CHRNB2, CALHM1, TRPM2, TRPA1, KCNJ6, CNGB1, KCNJ1, KCNMB3, MCOLN1, KCNH7, SCNN1A, CHRNB3, CATSPER2, KCNJ10, GABRB3, TPCN2, HCN2, CHRNA3, P2RX5, CCDC51,
GABRR2, GLRA2, GABRB1, KCNJ12, VWF, GABRD, KCNJ16, KCNMB1, TTYH2, LOC110255845, KCNJ11, LOC106505329, TMEM63A, GABRA1, KCNMB4, MCOLN3, ASIC1, TRPV1, GABRG3, ASIC3, GLRB, BNIP1, GABRA4, MCOLN2, CFTR,
LOC100156142, CNGA3, GABRG2, GABRA3, KCNJ2, TMEM63C, KCNMB2, LOC102167784, P2RX6, CHRNA5, KCNJ9, CHRNA10, CNGA4, KCNJ8, LOC100152536, P2RX2, KCNMA1, ASIC4, ANO10, RYR3, KCNK1
